TG(18:1(11Z)/20:4(5Z,8Z,11Z,14Z)/22:2(13Z,16Z))
Homo sapiens, Harmonizome dataset HMDB Metabolites of Enzymes

Link: http://www.hmdb.ca/metabolites/HMDB49482
Set type: metabolite
Association: protein-metabolite associations by manual literature curation
Measurement: association by literature curation

Genes (34):
- DGAT2 (diacylglycerol O-acyltransferase 2)
- PLB1 (phospholipase B1)
- APOA4 (apolipoprotein A4)
- PNLIPRP1 (pancreatic lipase related protein 1)
- CEL (carboxyl ester lipase)
- SLC27A1 (solute carrier family 27 member 1)
- MOGAT2 (monoacylglycerol O-acyltransferase 2)
- LIPG (lipase G, endothelial type)
- LIPF (lipase F, gastric type)
- APOE (apolipoprotein E)
- MOGAT3 (monoacylglycerol O-acyltransferase 3)
- MGLL (monoglyceride lipase)
- LIPA (lipase A, lysosomal acid type)
- PNPLA3 (patatin like domain 3, 1-acylglycerol-3-phosphate O-acyltransferase)
- CES1 (carboxylesterase 1)
- MTTP (microsomal triglyceride transfer protein)
- PNLIP (pancreatic lipase)
- LPL (lipoprotein lipase)
- P4HB (prolyl 4-hydroxylase subunit beta)
- MOGAT1 (monoacylglycerol O-acyltransferase 1)
- CPT1B (carnitine palmitoyltransferase 1B)
- PNLIPRP2 (pancreatic lipase related protein 2 (gene/pseudogene))
- CPT2 (carnitine palmitoyltransferase 2)
- CD36 (CD36 molecule (CD36 blood group))
- APOA5 (apolipoprotein A5)
- APOC3 (apolipoprotein C3)
- APOB (apolipoprotein B)
- CPT1A (carnitine palmitoyltransferase 1A)
- LIPC (lipase C, hepatic type)
- APOA1 (apolipoprotein A1)
- DGAT1 (diacylglycerol O-acyltransferase 1)
- CETP (cholesteryl ester transfer protein)
- LIPE (lipase E, hormone sensitive type)
- PNPLA4 (patatin like domain 4, phospholipase and triacylglycerol lipase)
